sensory perception of temperature stimulus (GO:0050951)
Homo sapiens, miEAA, GO Annotations indirect mature

microRNAs (1):
hsa-miR-335-5p
